Kinase: MAPK1 (mitogen-activated protein kinase 1)
Organism: Homo sapiens
Source: KEA3, NetworKIN library
Content: substrates predicted by NetworKIN

Predicted substrates (1561):
AAAS, ABCB9, ABCC4, ABCC5, ABI1, ABL2, ABLIM1, ABLIM3, AC068353.1, ACACA, ACAP2, ACBD3, ACD, ACIN1, ACSL3, ACSL4, ACSS2, AD000671.1, ADAM17, ADAM22, ADAM9, ADAR, ADCY6, ADD2, ADD3,
ADGRL1, ADNP, ADRM1, AEBP1, AEBP2, AFF1, AFF4, AGAP2, AGGF1, AGTR1, AHCYL2, AHDC1, AHI1, AHNAK, AHNAK2, AJUBA, AKAP10, AKAP11, AKAP12, AKIRIN2, AKT2, AKT3, AL117209.1, AL161668.2, ALDH1A1,
ALOX5, ALPK3, ALX1, AMER1, AMPH, ANAPC1, ANAPC5, ANKLE2, ANKRD11, ANKRD17, ANKRD54, ANKS1A, ANKZF1, ANLN, ANXA1, ANXA2, AP2M1, APBA3, APC, APPL1, AQP2, AR, ARAF, ARFGAP3, ARHGAP11A,
ARHGAP17, ARHGAP21, ARHGAP26, ARHGAP29, ARHGAP4, ARHGAP45, ARHGAP5, ARHGAP6, ARHGEF1, ARHGEF12, ARHGEF17, ARHGEF18, ARHGEF19, ARHGEF6, ARHGEF7, ARID1A, ARID2, ARID3A, ARID4B, ARID5A, ARNT2, ARRB1, ARRB2, ARVCF, ASAP1,
ASCC2, ASPM, ATAD2, ATAD5, ATF2, ATF4, ATF7, ATF7IP, ATG9A, ATN1, ATP1A1, ATP2B2, ATRX, ATXN1, ATXN2, AXIN1, B4GALNT2, BAD, BAG3, BAG4, BAG6, BAHD1, BAIAP2, BAIAP2L1, BAIAP3,
BARD1, BARX1, BAZ1A, BAZ2B, BBX, BCAR1, BCAR3, BCAS1, BCAS3, BCL2, BCL2L1, BCL2L11, BCL2L12, BCL3, BCL6, BCL7B, BCL7C, BCL9, BCL9L, BCLAF1, BCR, BECN1, BEGAIN, BHMT, BIN1,
BIN2, BIRC2, BLM, BLNK, BLTP1, BORCS5, BRAF, BRAP, BRCA1, BRD3, BRD4, BRD9, BRIP1, BRWD3, BSN, BTK, BUB1, BUD13, BX276089.2, C12orf43, C18orf21, C2CD5, CABIN1, CABLES1, CABLES2,
CACNA1A, CACNB1, CACNB2, CACNB4, CACNG3, CAD, CALD1, CAMK2B, CAMK2D, CAMKK2, CAMKV, CAMSAP1, CAP1, CARHSP1, CARMIL1, CARMIL2, CASKIN1, CASKIN2, CASP8, CASP9, CASS4, CAST, CAVIN2, CBL, CBLB,
CBX4, CC2D1A, CCAR2, CCNB1, CCNB2, CCND1, CCNE1, CCNE2, CCNL1, CCNL2, CCNO, CD2AP, CDC16, CDC25A, CDC25B, CDC25C, CDC42EP1, CDC42EP2, CDC42EP4, CDC5L, CDC6, CDCA3, CDCA5, CDCA8, CDH22,
CDK12, CDK13, CDK5R1, CDK5RAP2, CDKL5, CDKN1B, CDT1, CDV3, CDX2, CEACAM1, CEBPB, CEBPE, CEND1, CENPB, CENPC, CENPE, CENPU, CEP170, CEP192, CEP350, CEP43, CEP55, CEP76, CETN2, CHAF1A,
CHAF1B, CHCHD6, CHD4, CHEK1, CHERP, CIC, CIITA, CIZ1, CLASP1, CLASRP, CLCN1, CLIP1, CLIP2, CLMB, CLMN, CLSPN, CNKSR2, CNKSR3, CNOT12, CNOT2, CNOT3, CNP, COBL, COL17A1, COL1A1,
COPB2, CPEB3, CPEB4, CPNE8, CREB1, CRK, CRKL, CROCC, CRTC2, CRTC3, CRY1, CRYAB, CSNK1D, CSNK2A1, CTDNEP1, CTNND2, CTPS1, CTTN, CTTNBP2NL, CUL9, CUX1, CUX2, CXADR, DAB2, DAP3,
DAPK3, DAXX, DAZAP1, DBF4, DCAF1, DCAF5, DCP1A, DCP1B, DCTN1, DCX, DDX20, DEAF1, DEK, DENND1A, DENND4A, DENND4B, DES, DGCR8, DGKB, DGKQ, DHRS4, DHX29, DHX9, DIDO1, DIP2B,
DKC1, DLG5, DLGAP3, DLGAP5, DLX2, DMAP1, DMD, DMTN, DMWD, DMXL1, DMXL2, DNAJB4, DNAJC6, DNM1, DNM2, DNMBP, DNMT3A, DOCK2, DOCK5, DOK1, DPF2, DPH2, DSG1, DSP, DTL,
DTNB, DTX2, DUS3L, DUSP1, DUSP10, DUSP14, DUSP16, DUSP6, DUSP7, DUSP9, DYNC1I2, DYNC1LI1, E2F1, E2F8, EAF2, ECT2, EDC4, EEA1, EED, EEF2K, EFHD2, EFNB1, EFNB2, EGFR, EHBP1,
EHBP1L1, EHMT2, EI24, EIF2AK4, EIF2S3, EIF3B, EIF3G, EIF4B, EIF4EBP1, EIF4EBP2, EIF4ENIF1, EIF4G3, ELF1, ELF4, ELK1, ELK3, ELK4, ELL, EML3, EML4, ENTR1, EP300, EPB41L1, EPB41L3, EPN1,
EPN2, EPS15, EPS15L1, EPS8, EPS8L2, ERBB2, ERBB3, ERCC5, ERCC6L, ERF, ERRFI1, ESCO2, ESPL1, ESR1, ESR2, ESRRA, ESRRG, ESS2, ESYT1, ETS2, ETV6, EWSR1, EXO1, EXOC4, EZH2,
F2R, FADD, FAM120A, FAM171A1, FAM53C, FANCG, FARP2, FASN, FAT2, FBXL19, FBXL20, FBXO4, FBXO42, FBXO46, FCHO2, FES, FGD1, FGFR4, FHOD1, FIP1L1, FLAD1, FLCN, FLNA, FLNB, FMNL1,
FNBP1, FNBP4, FNDC3B, FNIP1, FOS, FOSL1, FOSL2, FOXC1, FOXC2, FOXJ3, FOXK1, FOXK2, FOXO1, FOXO3, FOXO4, FOXP4, FRMD4B, FRS2, FTSJ1, FTSJ3, FYB1, FYTTD1, FZD6, FZR1, G3BP2,
GAB2, GABBR1, GAK, GAS2, GATA1, GATA4, GATA6, GATAD2A, GATAD2B, GBF1, GCN1, GEMIN2, GEMIN5, GGA1, GGA3, GIGYF1, GJA1, GLCCI1, GLE1, GLI2, GLI4, GLIS3, GMFB, GMIP, GNG2,
GORASP1, GORASP2, GPKOW, GPN1, GPRIN1, GPSM2, GRB10, GRB2, GRIN2D, GRM1, GRM5, GSE1, GTF2F1, GTF2I, GTF2IRD1, GTF3C2, GTPBP1, GTSE1, GYS1, GYS2, H1-10, HABP4, HAL, HASPIN, HAVCR1,
HCFC1, HCN2, HCN3, HDAC4, HDAC7, HECA, HERC1, HEXIM2, HIRA, HIRIP3, HIVEP1, HIVEP2, HMGA2, HMGXB4, HMOX1, HNF4A, HNRNPC, HNRNPD, HNRNPDL, HNRNPH1, HNRNPH2, HNRNPUL1, HNRNPUL2, HOMEZ, HOOK2,
HPS5, HPS6, HRAS, HRH1, HROB, HSF1, HSF4, HSPA12B, HSPB1, HSPB8, HSPH1, HTRA2, HTT, HUWE1, IFNAR1, IGF1R, IGF2BP2, IKBKB, IKBKE, IKBKG, IL16, ILKAP, INCENP, INO80, INPP4B,
INPPL1, INSR, INTS10, INTS13, INTS5, INTS7, INTS8, IPMK, IQGAP1, IRAK3, IRF2BP2, IRF2BPL, IRS1, IRS2, IRX2, ISL2, ITGB4, ITPKB, ITPR2, ITPRID2, ITSN1, ITSN2, IVNS1ABP, JADE1, JADE3,
JAK1, JAK2, JAK3, JAZF1, JMJD1C, JPH1, JPH2, JPT2, JUN, JUNB, JUND, KALRN, KANK2, KANSL1, KAT6A, KAT6B, KAT7, KBTBD11, KCNB1, KCND2, KCTD12, KDM2A, KDM2B, KDM5A, KDM6A,
KHDRBS1, KIAA1217, KIAA1671, KIDINS220, KIF1C, KIF22, KIF23, KIF4A, KIR3DL1, KIRREL2, KIT, KIZ, KLF11, KLF3, KMT2A, KMT2C, KNL1, KRI1, KRT8, KSR1, KSR2, KTN1, L1CAM, L3MBTL3, LARP1,
LARP4B, LCK, LCOR, LCP2, LDB3, LEF1, LEMD3, LIFR, LIG1, LIG3, LIMCH1, LIMD1, LIMK1, LIN28A, LIN28B, LIN37, LIN54, LIPE, LMNA, LMNB1, LMNB2, LMTK1, LMTK3, LNPK, LPIN1,
LPP, LRCH1, LRCH4, LRFN4, LRIF1, LRP2, LRP6, LRRC7, LRRK2, LSM11, LSP1, LSR, LUZP1, MACO1, MACROH2A1, MADD, MAF1, MAFA, MAGEA11, MAGEB2, MAGI2, MAP1B, MAP1S, MAP2, MAP2K1,
MAP2K2, MAP2K4, MAP2K7, MAP3K1, MAP3K10, MAP3K11, MAP3K12, MAP3K14, MAP3K2, MAP3K20, MAP3K5, MAP3K6, MAP4, MAP7, MAP7D1, MAP7D3, MAPK1, MAPK10, MAPK12, MAPK14, MAPK3, MAPK7, MAPK8, MAPK8IP1, MAPK8IP3,
MAPKAPK2, MAPKAPK5, MARCKS, MARCKSL1, MARK1, MARVELD2, MAST1, MAST2, MAST3, MAVS, MBD1, MBD4, MBOAT7, MBP, MCL1, MCM3AP, MCM4, MCOLN1, MCRIP2, MDC1, MED1, MED12, MED13L, MED14, MED15,
MEF2C, MEF2D, MEPCE, METTL3, MEX3C, MEX3D, MFF, MFSD6, MIA2, MIA3, MIB2, MICALL1, MICALL2, MID1, MIDEAS, MIEF1, MINK1, MIR1236, MIS18BP1, MKI67, MKNK1, MKNK2, MLKL, MLLT10, MLX,
MLXIPL, MMACHC, MOCS2, MORC4, MPG, MPL, MPLKIP, MPZL1, MRGBP, MRPS18B, MRTFA, MSL3, MST1R, MTBP, MTOR, MTSS1, MTSS2, MTUS1, MUS81, MYADM, MYBL2, MYC, MYCBP2, MYCN, MYEF2,
MYF6, MYLK, MYO5A, MYOCD, MYOD1, MYOZ2, MYPN, MZF1, NAB2, NACC1, NADK, NAP1L1, NAP1L4, NBN, NCAPD3, NCAPG, NCAPG2, NCAPH2, NCCRP1, NCF1C, NCF2, NCK2, NCOA1, NCOA3, NCOA5,
NCOR1, NCOR2, NDC1, NDUFB9, NEDD4L, NEFH, NEFM, NEK2, NEK9, NELFA, NEO1, NES, NEUROD1, NEUROG1, NEUROG2, NF1, NFATC2, NFATC2IP, NFATC3, NGFR, NHS, NIBAN1, NIFK, NIPBL, NKTR,
NKX2-1, NLGN2, NLK, NOC3L, NOL4L, NOLC1, NONO, NOP2, NOS3, NOTCH1, NOTCH2, NPAT, NPHP4, NPM1, NR1D1, NR1H3, NR2C1, NR2F6, NR3C2, NR4A2, NR5A1, NRBP1, NRIP1, NRL, NSD1,
NSD2, NSUN5P2, NTRK3, NUAK1, NUCKS1, NUMB, NUMBL, NUP107, NUP153, NUP155, NUP188, NUP210, NUP214, NUP88, NUSAP1, NXF1, OCLN, OGA, OGFR, ORAI1, ORC1, OSBPL5, OSBPL8, OTUD5, PABPN1,
PACS1, PACSIN3, PAGR1, PAK2, PAK4, PAK5, PAK6, PALM2AKAP2, PALMD, PAPOLA, PAPOLG, PARD3, PARP1, PARP12, PARP4, PARVA, PATL1, PAXBP1, PCF11, PCGF2, PCGF6, PCIF1, PCNP, PCYT1A, PCYT1B,
PDCD4, PDCD6IP, PDE12, PDE3A, PDE4A, PDE4B, PDE4C, PDE4D, PDHX, PDLIM4, PDLIM7, PDPK1, PDS5B, PDX1, PDXDC1, PEAR1, PEBP1, PEPD, PER1, PER2, PFKFB2, PFKFB3, PGR, PHACTR1, PHC3,
PHF1, PHF12, PHF2, PHF21A, PHF23, PHF3, PHIP, PHLDA2, PHLDB1, PHLDB2, PI3, PI4K2A, PI4KB, PIAS1, PIAS2, PIEZO1, PIK3C2A, PIK3C2B, PIK3C3, PIK3R1, PIK3R2, PIKFYVE, PIM2, PIP4K2A, PIP4K2B,
PIP5K1A, PITPNC1, PITPNM1, PITPNM3, PKD2, PKMYT1, PKN2, PKN3, PKP4, PLA2G3, PLA2G4A, PLAA, PLCB1, PLD1, PLD2, PLEC, PLEKHA5, PLEKHA6, PLEKHA7, PLEKHG2, PLK1, PLK4, PLPP3, PLSCR3, PML,
PMS2, PNISR, PNKD, PNKP, POGK, POGZ, POLA1, POLA2, POLDIP3, POLE3, POLL, POLR1G, POLR2A, POLR3C, POP1, PPARA, PPARG, PPARGC1A, PPFIA1, PPFIA3, PPM1H, PPM1J, PPP1CB, PPP1R10, PPP1R11,
PPP1R12A, PPP1R13B, PPP1R13L, PPP1R14A, PPP1R14B, PPP1R18, PPP1R9A, PPP1R9B, PPP2R1A, PPP2R5C, PRC1, PRCC, PRDM2, PRG4, PRICKLE2, PRICKLE3, PRKAA2, PRKAB1, PRKAB2, PRKACA, PRKACG, PRKAG2, PRKAR1A, PRKAR1B, PRKAR2A,
PRKCA, PRKCD, PRKCE, PRKCG, PRKCH, PRKCI, PRKCQ, PRKCZ, PRKD3, PRKDC, PRP4K, PRPF3, PRR7, PRRC2A, PRRT3, PSMA4, PSMD1, PSMF1, PSRC1, PTBP2, PTDSS2, PTK2B, PTPN1, PTPN12, PTPN18,
PTPN23, PTPN3, PTPRR, PTTG1, PUF60, PUS7, PXK, PXN, PYGO2, PYM1, RAB11FIP1, RAB3IL1, RAB3IP, RABEP1, RAD23A, RAD51C, RAD9A, RADIL, RAF1, RAI1, RALBP1, RALGAPB, RALGPS2, RALY, RAMAC,
RANBP10, RANBP2, RANBP3, RANBP9, RANGAP1, RAPGEF2, RAPGEF6, RAPH1, RARA, RARG, RB1, RBBP6, RBBP8, RBL1, RBL2, RBM10, RBM14, RBM15, RBM15B, RBM17, RBM27, RBM33, RBM6, RBM7, RBMX2,
RBSN, RC3H1, RCAN1, RCSD1, RECQL5, RELA, RELB, RELL1, RERE, REST, REV3L, REXO4, RFTN1, RGL3, RGS19, RICTOR, RIF1, RIMBP2, RIMS1, RIN1, RIPK2, RLF, RNH1, RNPS1, ROCK2,
RORA, RP4-697K14.2, RPA2, RPP25, RPRD1B, RPRD2, RPS14, RPS6KA3, RPS6KA4, RPS6KA5, RPS6KA6, RPS6KB1, RPTOR, RPUSD2, RRAS2, RRP1B, RRP8, RSF1, RSL1D1, RSRC2, RTN4, RUNDC1, RUNX2, RUSC1, RUSC2,
S1PR3, SACS, SAMD4B, SAMHD1, SART1, SCAF1, SCAF11, SCAF4, SCAMP3, SCAP, SCML2, SCNM1, SCNN1G, SEC16A, SEC24B, SENP6, SEPTIN5, SEPTIN9, SERPINF1, SETD1A, SETD1B, SETD2, SETD5, SETDB1, SETX,
SF1, SF3A1, SF3B1, SF3B2, SFPQ, SGIP1, SGO1, SGTA, SH2D2A, SH3BP4, SH3KBP1, SHANK1, SHKBP1, SHROOM3, SHTN1, SIAH2, SIK1, SIK2, SIN3A, SIPA1, SIPA1L1, SIPA1L2, SIRT1, SIRT2, SIRT6,
SIT1, SKA2, SKA3, SKP2, SLAIN2, SLC12A4, SLC12A7, SLC25A46, SLC2A6, SLC30A6, SLC46A1, SLC4A1AP, SLC4A2, SLC4A7, SLC6A15, SLC9A1, SLC9A2, SLCO4A1, SLK, SLX9, SMAD1, SMAD2, SMAD3, SMAD4, SMAD5,
SMARCA2, SMARCC1, SMARCC2, SMARCE1, SMC4, SMC5, SMG1, SMG7, SMPD4, SNAI1, SNAP91, SNAPC4, SNAPIN, SNCAIP, SND1, SNIP1, SNRK, SNRNP70, SNTA1, SNTB1, SNTB2, SNW1, SNX15, SNX16, SNX33,
SNX8, SON, SORBS1, SORBS3, SOS1, SOS2, SOX10, SP1, SP2, SP3, SPAG5, SPAG9, SPAST, SPATA6, SPATS2, SPECC1, SPECC1L, SPEN, SPHK2, SPIB, SPTBN1, SPTBN2, SQSTM1, SRC, SREBF2,
SRF, SRGAP1, SRGAP2, SRP72, SRRM1, SRRM2, SRRT, SRSF1, SRSF11, SRSF2, SRSF5, SRSF6, SRSF7, SSH1, SSH3, SSX2IP, STAT1, STAT3, STAT4, STAT5A, STAT5B, STIM1, STIP1, STK10, STK11,
STK24, STK32C, STMN2, STMN3, STX1A, STX7, STXBP2, SUDS3, SUGP1, SUGP2, SULT4A1, SUPT5H, SUPT6H, SUPT7L, SUPV3L1, SURF6, SVIL, SYAP1, SYBU-AS1, SYDE1, SYMPK, SYN1, SYN2, SYN3, SYNM,
SYTL4, TAB1, TAB2, TAB3, TACC2, TACC3, TAF3, TANC1, TANC2, TANK, TAOK1, TAOK2, TBC1D1, TBC1D4, TBCEL, TBX2, TBX21, TBX3, TCF20, TCF25, TCF3, TEAD3, TERF2IP, TEX2, TFAP2B,
TFAP2C, TFAP4, TFPT, TGFB1I1, TGFBR1, TGIF2, TGM1, TH, THAP7, THOC1, THRAP3, TJP1, TJP2, TLE2, TLE3, TMC8, TMEM115, TMEM51, TMF1, TMPO, TMUB1, TNFAIP3, TNFRSF1A, TNIP1, TNRC6A,
TNS1, TNS3, TNS4, TOB1, TOE1, TOM1L1, TOM1L2, TOMM70, TOP1, TOP2A, TOPBP1, TOX4, TP53, TP53BP1, TP53BP2, TP53INP2, TP63, TPPP, TPR, TPX2, TRA2A, TRA2B, TRAF2, TRAFD1, TRAK2,
TRERF1, TRIM24, TRIM28, TRIM29, TRIM35, TRIM46, TRIM47, TRIO, TRIP11, TRIP12, TRIP6, TRMT1, TRMT2A, TROAP, TRPC3, TRPM7, TRPS1, TSC1, TSC2, TSC22D4, TSEN54, TSLIG2, TTK, TYK2, UBAP2,
UBAP2L, UBASH3B, UBE2O, UBE4B, UBR4, UBR5, UBTF, UBXN8, UCKL1, UFD1, UHRF1, ULK1, UNC13A, UNC45A, UNG, USF1, USP1, USP10, USP11, USP19, USP20, USP36, USP42, USP8, UTF1,
UTP20, UTRN, VAC14, VASN, VAT1, VAV3, VCPIP1, VIRMA, VPS13D, VPS53, WAC, WASHC2C, WASHC4, WDCP, WDFY3, WDR11, WDR33, WDR4, WDR44, WDR46, WDSUB1, WEE1, WIPF1, WIPF2, WNK1,
WNK2, WRAP53, WRN, WRNIP1, WWC1, XPO6, XRCC1, XRN2, YBX1, YBX3, YEATS2, YES1, YIF1B, YRDC, YTHDF2, YY1, YY1AP1, ZBTB16, ZBTB21, ZBTB3, ZBTB38, ZBTB40, ZC3H11A, ZC3H14, ZC3H18,
ZC3H3, ZC3HC1, ZCCHC8, ZEB1, ZEB2, ZFC3H1, ZFHX3, ZFP36, ZFPM1, ZFYVE16, ZFYVE26, ZHX1, ZHX2, ZIC5, ZKSCAN8, ZMYM2, ZMYM3, ZNF106, ZNF217, ZNF219, ZNF281, ZNF318, ZNF335, ZNF444, ZNF512B,
ZNF592, ZNF609, ZNF638, ZNF687, ZNF768, ZNRF2, ZXDA, ZXDB, ZYX, ZZEF1, ZZZ3
